Organism: Mus musculus
Source: Rat Genome Database Pathway Ontology annotations
Evidence codes: ISO sequence orthology; TAS traceable author statement

Genes annotated directly (11):
- Reln (reelin): TAS PMID:12764038
- Itga3 (integrin alpha 3): TAS PMID:15583703
- Dab1 (disabled 1): TAS PMID:16266828
- Vldlr (very low density lipoprotein receptor): TAS PMID:12764038
- Pafah1b1 (platelet-activating factor acetylhydrolase, isoform 1b, subunit 1): TAS PMID:17330141
- Fyn (Fyn proto-oncogene, Src family tyrosine kinase): TAS PMID:12778121
- Itgb1 (integrin beta 1 (fibronectin receptor beta)): TAS PMID:15583703
- Pafah1b2 (platelet-activating factor acetylhydrolase, isoform 1b, subunit 2): TAS PMID:17330141
- Lrp8 (low density lipoprotein receptor-related protein 8, apolipoprotein e receptor): ISO PMID:19846452
- Src (src proto-oncogene, non-receptor tyrosine kinase): ISO PMID:18237558
- Pafah1b3 (platelet-activating factor acetylhydrolase, isoform 1b, subunit 3): TAS PMID:17330141

Pathway: altered Reelin signaling pathway
Identifier: PW:0000390
Parent terms: is a Reelin signaling pathway; is a altered signaling pathway pertinent to the brain and nervous system; is a altered glycoprotein signaling pathway
